# GO0006166 purine ribonucleoside salvage

Organism: Mus musculus
Source: miEAA, miRWalk GO mature

microRNAs (3):
- mmu-miR-24-3p
- mmu-miR-19b-3p
- mmu-miR-301b-3p
